MEF2C (myocyte enhancer factor 2C)
Homo sapiens, ChEA3 tissue library, innate immunity

Content: genes co-expressed with the factor in samples of this tissue

Co-expressed genes (300):
COL4A4, WDR70, TLR9, CHIAP2, MAST3, ADAMTSL2, RTTN, TTN, MGAT4EP, AL356289.1, AKAP10, PCDHGC5, RP11-98J23.1, APOM, DBNL, RP11-451O13.1, CTB-2L9.1, IGLV3-1, HMGN1P8, PGM5P4, ITSN2, RPL17P37, RP11-59H7.1, MTMR8, KIF4CP,
IGLV3-12, RP11-652G5.2, AC013470.8, TEX13D, RP11-175P13.3, CTD-3093B17.2, RP11-552J9.1, RP11-348M3.6, OR4K2, XTBD1P2, MTCO1P56, PRSS2, RP11-73M18.11, CTC-505O3.1, RP3-455H14.1, AGGF1P10, RP11-804F13.2, PRDM12, RP11-363I22.3, CABP5, HNF1B, RP11-640N20.1, RP11-38C17.1, SLC25A42, DMRTC2,
RP11-401N16.2, C9orf43, HHIPL1, PALB2, RP11-755J8.1, WDR5B, RP11-266L9.3, ZNF570, LBHD1, TBC1D5, RP11-289I10.2, BCL6B, SCML4, UGT2B7, RP11-212P7.1, UBE2D3P2, BEND3P1, RP11-345J4.6, ZNF616, TRIM62, TMEM210, FAM194C, VWA2, EEF1B2P1, AC019109.1,
RPL13AP23, KRT42P, RADX, LIN9, MIA2, LIMD1, GYPE, PRSS1, RP11-1012A1.4, RP11-727F15.14, RP3-472M2.2, RP11-114F3.2, ZNF138, DNAJB7, POM121L1P, SLC6A16, SHC1P2, MRPS21P9, MPIG6B, MAP4K1, BMS1P7, AC013474.4, UBA52P7, LMNTD1, SPAAR,
RP11-365F18.3, PRAMENP, APOBEC3C, TNFRSF13C, RP11-192C21.1, TARS2, IGHV3-74, KRT18P41, EGF, TBC1D27P, AKAP19, PRSS55, GPR75, PCDHGB2, ECT2L, PTER, RP11-167N24.3, ADCY10, NCBP1, RESF1, IGHVII-23-1, STPG2, PIK3C2A, CH17-125A10.1, SULT2A1,
TMEM154, DUSP8P5, ARHGAP27, DOC2GP, IGHJ6, DUX4L19, NEURL1, CCDC192, PIGO, SULT2B1, RP11-6B6.3, IGHG1, CYP3A7, DSCAML1, VAV3, ZNF280D, DNAH12, KLHL11, TERF1, PMP2, CTSLP2, GPR4, VPS13B, MIS18BP1, RP3-449O17.1,
RP11-927P21.5, FCRL1, IMPG2, MKX, AC107081.1, RPL30P14, TP53I11, RP11-44M6.3, C16orf82, CADPS2, AC009967.3, P2RX5, SMIM15, SSX5, AC092106.1, ASB15, DCHS2, H1-12P, ADH6, BHMT2, WDR36, TACC1, TLR10, RP11-255H23.2, GLUD1P3,
AC005300.5, RP11-179A10.2, ZNF382, MIDEAS, RP11-613M5.2, MUC21, KCNQ5, H2BC6, RP11-44F14.1, AC006987.4, RNF216P1, LRRFIP1P1, CD79A, IGLC5, KIZ, AC012454.4, RP11-566K19.12, IGHGP, RP11-1023L17.1, SH2D3C, EEF1AKMT2, PABPC1P1, DHX9, CYP8B1, UTRN,
HHEX, ADCY10P1, RCC1, HMGN1P10, RP11-23E10.4, MS4A10, RPL21P135, USP21, SMAGP, EGFL6, RGS22, ZBTB14, ANGPTL1, COL9A1, GYPA, HRG, DOCK8, LPIN3, RPL7AP26, METTL23, DUX4, ITGB7, RNF222, RPS27, ERV3-1,
KRABD5, LSM12P1, WIPF3, TERB2, FAAHP1, IL16, ADAMTSL5, MPP4, CCDC13, SYK, SULT1C5P, SPDYE9, RP1-223H12.5, G6PC2, HNRNPA1P3, SLC38A3, RPS6, RP11-791G16.2, MCPH1, RBM45, ZCWPW2, ANAPC5, GIT2, PCSK7, STPG1,
ZSCAN22, SPECC1L-ADORA2A, SLC25A38, KLHDC1, CAPZA1, KBTBD12, SNX18, SPDYE11, PCM1, PPIE, RP11-102M11.1, RPP25, ZNF574, SMYD5, CERKL, CUZD1, DRC12, DHRS1, INTS8, FTLP10, WFDC12, POLM, MTRNR2L5, AL078584.1, CCDC28A-AS1,
ST6GAL1, UBE2Q2P2, PNLIPP1, ZNF724, TDP1, FAM106A, UNGP1, FRYL, BICDL2, GNG7, ARHGAP30, CORIN, SHANK1, PFN4, PCED1B, ZNF595, EXOC2, DISC1, RNF123, CDKL1, KLF3, RNF216, NOL10, MED15P9, FOXO1
